Organism: Schizosaccharomyces pombe
Source: Gene Ontology annotations
Aspect: biological process
Evidence codes: IBA biological aspect of ancestor; NAS non-traceable author statement

Genes annotated directly (5):
- lam1 (Ragulator-Rag complex subunit Lam1): involved in, NAS PMID:29199950
- lam2 (guanyl-nucleotide exchange factor Lam2): involved in, NAS PMID:29199950; IBA
- lam3 (Ragulator complex subunit Lam3): involved in, NAS PMID:29199950
- lam4 (Ragulator-Rag complex subunit Lam4): involved in, NAS PMID:29199950
- mip1 (WD repeat-containing protein): involved in, IBA

Complexes and other annotated entities (1):
- Ragulator complex: involved in, NAS PMID:29199950

GO term: cellular response to amino acid stimulus
Any process that results in a change in state or activity of a cell (in terms of movement, secretion, enzyme production, gene expression, etc.) as a result of an amino acid stimulus. An amino acid is a carboxylic acids containing one or more amino groups.
Identifier: GO:0071230
Synonyms: cellular response to amino acid
Parent terms: is a response to amino acid; is a cellular response to acid chemical
